# adenine salvage

Organism: Candida albicans SC5314
Source: Gene Ontology annotations
Aspect: biological process
Evidence codes: IBA biological aspect of ancestor

Any process that generates adenine, 6-aminopurine, from derivatives of it without de novo synthesis.

Genes annotated directly (1):
- APT1 (adenine phosphoribosyltransferase): involved in, IBA

Identifier: GO:0006168
Synonyms: adenine salvage pathway
Parent terms: is a purine nucleobase salvage; is a adenine biosynthetic process
